GO term: translation regulator activity
Species: Dictyostelium discoideum
Database: Gene Ontology annotations
Description: Any molecular function involved in the regulation of initiation, activation, perpetuation, repression or termination of polypeptide synthesis at the ribosome.
Identifier: GO:0045182
Parent terms: is a molecular_function
Child terms with annotated genes: translation repressor activity (3)
Aspect: molecular function
Evidence codes: IBA biological aspect of ancestor; IEA electronic annotation

Genes annotated directly (4):
- DDB_G0285529 (hypothetical protein): enables, IEA
- DDB_G0285531 (hypothetical protein): enables, IEA
- DDB_G0293328 (hypothetical protein): enables, IBA
- gpbB (hypothetical protein): enables, IEA

Further genes annotated to more specific terms (3):
- DDB_G0284475 (hypothetical protein)
- febA (hypothetical protein)
- DDB_G0279309 (hypothetical protein)
